Organism: Homo sapiens
Source: GenCC gene-disease validity submissions

Genes (1):
- SPEG (striated muscle enriched protein kinase): definitive (autosomal recessive, Ambry Genetics); definitive (autosomal recessive, ClinGen) PMID:19118250 PMID:25087613; strong (autosomal recessive, Labcorp Genetics (formerly Invitae)) PMID:19118250 PMID:25087613; strong (autosomal recessive, PanelApp Australia) PMID:25087613 PMID:26578207; 1 more

Disease: myopathy, centronuclear, 5
Identifier: MONDO:0014418
